HINT3 (Homo sapiens): relations recorded in curated interaction databases

HINT3 interacts with ACE2 (BioGRID) [PMID 37499664]; APP (BioGRID) [PMID 21832049]; C15orf48 (BioGRID) [PMID 27499296]; CALM1 (BioGRID) [PMID 33961781]; CALM2 (BioGRID) [PMID 33961781]; CALM3 (BioGRID) [PMID 33961781]; CALML3 (BioGRID) [PMID 33961781]; CEP57 (BioGRID) [PMID 23443559]; COQ9 (BioGRID) [PMID 27499296]; DHRS3 (BioGRID) [PMID 33961781]; EIF1AX (BioGRID) [PMID 33961781]; ESS2 (BioGRID) [PMID 33961781]; FBXO15 (IntAct/BioGRID) [PMID 26186194, 28514442, 33961781]; FBXO7 (BioGRID) [PMID 33961781]; GCC2 (BioGRID) [PMID 33961781]; HINT1 (BioGRID) [PMID 33961781]; HRAS (BioGRID) [PMID 33961781]; MAPT (IntAct) [PMID 35063084]; MID1IP1 (BioGRID) [PMID 33961781]; NIP7 (BioGRID) [PMID 33961781]; NUCB1 (BioGRID) [PMID 33961781]; PEX19 (IntAct/BioGRID) [PMID 26186194, 28514442, 33961781]; PTPMT1 (BioGRID) [PMID 27499296]; RHOU (BioGRID) [PMID 26598620]; RPS4Y1 (BioGRID) [PMID 33961781].
HINT3 interacts with SMAD2 (BioGRID) [PMID 33961781]; SMAD3 (BioGRID) [PMID 33961781]; TFCP2 (BioGRID) [PMID 33961781]; TMEM38B (BioGRID) [PMID 33961781]; UBP1 (BioGRID) [PMID 33961781].